Organism: Mus musculus
Source: miEAA, GO Annotations indirect mature

microRNAs (10):
mmu-miR-124-3p mmu-miR-149-5p mmu-miR-190a-5p mmu-miR-223-3p mmu-miR-301b-3p mmu-miR-30e-5p mmu-miR-340-5p mmu-miR-425-5p mmu-miR-758-3p mmu-miR-9-5p

microRNA set: amyloid precursor protein metabolic process (GO:0042982)
